PAS complex
Macaca mulatta, Gene Ontology annotations

A phosphatidylinositol kinase complex that contains a phosphatidylinositol-3-phosphate 5-kinase subunit (Fab1p in yeast; PIKFYVE in mammals), a kinase activator, and a phosphatase, and may also contain additional proteins; it is involved in regulating the synthesis and turnover of phosphatidylinositol 3,5-bisphosphate. In mammals the complex is composed of PIKFYVE, FIG4 and VAC14. In yeast it is composed of Atg18p, Fig4p, Fab1p, Vac14p and Vac7p.

Identifier: GO:0070772
Parent terms: is a transferase complex, transferring phosphorus-containing groups; is a membrane protein complex; part of vacuolar membrane
Aspect: cellular component
Evidence codes: IBA biological aspect of ancestor; IEA electronic annotation

Genes annotated directly (3):
- FIG4 (FIG4 phosphoinositide 5-phosphatase): part of, IEA
- PIKFYVE (phosphoinositide kinase, FYVE-type zinc finger containing): part of, IEA
- VAC14 (VAC14 component of PIKFYVE complex): part of, IEA; IBA
